# PDCD4

Organism: Homo sapiens
Source: Harmonizome dataset Pathway Commons Protein-Protein Interactions
Set type: interacting protein
Association: protein-protein associations from low-throughput or high-throughput protein-protein interaction data
Measurement: association by data aggregation

programmed cell death 4 (neoplastic transformation inhibitor). This gene is a tumor suppressor and encodes a protein that binds to the eukaryotic translation initiation factor 4A1 and inhibits its function by preventing RNA binding. Alternative splicing results in multiple transcript variants. [provided by RefSeq, Dec 2010] (NCBI Entrez Gene Database, 27250)

Genes (733):
AAMP, ABI1, ABR, ACAP2, ACOT11, ACSF2, ACTN4, ADAM10, ADRM1, AGK, AHNAK, AIDA, AKT1, AKT1S1, ANAPC7, ANKFY1, ANKRD11, ANXA1, ANXA11, ANXA2, ANXA3, ANXA4, ANXA5, ANXA6, ANXA7,
ANXA9, AP1G1, AP1M2, AP1S1, AP2A1, AP2A2, AP2B1, AP2M1, AP3B1, AP3D1, AP3M1, AP3S1, APOE, APPL2, ARAF, ARAP1, ARAP3, ARCN1, ARF1, ARF4, ARF6, ARFGEF1, ARFGEF2, ARFRP1, ARHGAP1,
ARHGAP17, ARHGAP18, ARHGAP35, ARHGAP8, ARHGEF1, ARHGEF10L, ARHGEF2, ARHGEF26, ARIH1, ARL1, ARL15, ARL2, ARL5A, ARL6IP1, ARL8A, ARL8B, ARPC1B, ASAH1, ASPSCR1, ATG3, ATG5, ATG7, ATM, ATP6V0C, ATP6V0D1,
ATP6V1A, ATP6V1B2, ATP6V1C1, ATP6V1C2, ATP6V1D, ATP6V1E1, ATP6V1G1, ATP6V1H, ATR, BAIAP2, BAZ1A, BAZ1B, BCAP29, BCAP31, BCCIP, BET1, BIN1, BLOC1S1, BLOC1S2, BLOC1S4, BLOC1S5, BLOC1S6, BNIP1, BTF3, BTRC,
CAB39, CACYBP, CADPS2, CALM1, CALR, CANX, CASK, CCDC50, CCND1, CD81, CDC23, CDC25B, CDC42, CDC42BPB, CDC42BPG, CDC42SE2, CDC5L, CDIPT, CDK1, CDK11A, CDK4, CDK5, CENPV, CFL1, CHD3,
CHD4, CHEK1, CHMP1A, CHMP1B, CHMP2A, CHMP5, CHMP6, CHP1, CIB1, CISD2, CKAP5, CLASP2, CLCN7, CLN5, CLPB, CLPX, CLTA, CLTC, CNN2, CNPY3, COG3, COG4, COG5, COMMD3, COPB1,
COPB2, COPE, COPG1, COPZ1, CPLX1, CPNE1, CPNE3, CSNK1A1, CSNK1D, CSNK2A1, CSNK2A2, CTNNB1, CTNND1, CTSA, CUL1, CUX1, DAXX, DCTN2, DCTN3, DGKK, DGKQ, DIAPH1, DIDO1, DNM1L, DNM2,
DNMBP, DOCK1, DOCK5, DOCK6, DOP1B, DST, DTNBP1, DUSP3, DYNC1H1, DYNC1I2, DYNC1LI1, DYNC1LI2, DYNLL1, DYNLRB1, ECSIT, EGFR, EHD1, EHD4, EIF2B1, EIF2B2, EIF2B3, EIF2B4, EIF2B5, EIF2D, EIF4A1,
EIF4A2, EIF4G1, ELAVL1, ELMO3, EMD, EPB41L2, EPB41L5, EPHA2, EPHB2, EPS8, EPS8L2, EPS8L3, ERBB3, ERBIN, ERGIC1, ERGIC2, ERGIC3, ERLIN1, ERLIN2, EXOC1, EXOC2, EXOC3, EXOC4, EXOC5, EXOC6,
EXOC7, EXOC8, EXPH5, FBXW11, FERMT1, FGD3, FGD4, FIG4, FLII, FLNB, FLOT1, FNBP1L, FRMPD3, GAA, GADD45GIP1, GALC, GAPVD1, GBA1, GBF1, GDI2, GIGYF2, GLYR1, GM2A, GNA11, GNAI1,
GNAI2, GNAI3, GNAQ, GNAS, GNB1, GOLGA7, GOLIM4, GOLPH3, GOLPH3L, GOLT1B, GOPC, GOSR1, GOSR2, GPRC5A, GRB2, GRIPAP1, GRTP1, GSK3B, GTPBP1, HAUS1, HAUS3, HAX1, HCFC1, HGS, HIP1,
HIP1R, HIVEP1, HIVEP2, HLA-B, HLA-C, HNF4A, HOOK1, HOOK2, HSPA1B, HTT, IGSF8, ILK, ILKAP, IPCEF1, IQGAP1, IQGAP2, IQGAP3, IRF9, IST1, ITPK1, JAK1, KHDRBS1, KIF11, KIF1A, KIF20B,
KIF2A, KIF4A, KIF5B, KIFC1, KLC1, KLC2, KLC4, KNTC1, LAMP1, LAMP2, LAMTOR3, LANCL1, LEMD3, LGMN, LGR5, LIN7C, LMO7, LRBA, LRCH4, LRP10, LRRK1, LRRK2, LSG1, LYN, MAD2L1,
MAP1S, MAP2K2, MAP2K3, MAP2K4, MAPK1, MAPK13, MAPK14, MAPK3, MAPK7, MAPK8, MAPK8IP3, MAPKAPK2, MAPKAPK3, MAPRE1, MARK2, MCM2, MOB1B, MON2, MOSPD2, MTOR, MVB12A, MVP, MYH9, MYO10, MYO6,
MYO7B, MYOF, NAAA, NAGLU, NAP1L1, NAPA, NAPG, NCAPG, NCSTN, NEDD1, NEK6, NEK9, NEU1, NF1, NF2, NIBAN2, NKIRAS2, NR1H2, NRAS, NRBP1, NRDC, NRF1, NSF, NSMCE3, NUDC,
NUP50, OGT, OSBP, OSBPL10, OSBPL11, OSBPL3, OSBPL8, OXSR1, PACSIN2, PAIP1, PCTP, PCYOX1, PDCD6, PDCD6IP, PDS5A, PDS5B, PDZD8, PGAM5, PHB1, PHB2, PHLDA2, PHLDA3, PICK1, PIK3C2B, PIK3R1,
PIK3R4, PIN1, PITPNA, PITPNB, PITPNM1, PKN2, PLA2G4A, PLA2G4B, PLEC, PLEK2, PLEKHA1, PLEKHA2, PLEKHA5, PLEKHA7, PLEKHF2, PLEKHG3, PLEKHH1, PLIN3, PLS1, PMF1, PPM1A, PPM1B, PPP1CA, PPP1CB, PPP1R7,
PPP1R9B, PPP2CA, PPP2R1B, PPP2R2A, PPP4R3A, PPP5C, PPT1, PRAF2, PRKAA1, PRKAB1, PRKAG1, PRKAR2A, PRKCD, PRKDC, PSAP, PSEN1, PSEN2, PTK2, PTK2B, PTP4A1, PTPN1, PTPN6, PTPN9, RAB10, RAB11B,
RAB13, RAB14, RAB17, RAB18, RAB19, RAB1A, RAB1B, RAB20, RAB21, RAB23, RAB25, RAB2A, RAB33B, RAB35, RAB3GAP1, RAB3GAP2, RAB43, RAB5A, RAB5B, RAB5C, RAB6A, RAB7A, RAB8A, RAB9A, RABAC1,
RABEP1, RABL2A, RABL3, RABL6, RAC1, RACGAP1, RACK1, RALA, RALB, RAN, RANBP1, RANBP17, RANGAP1, RAP1A, RAP1GDS1, RAP2B, RAPGEF4, RASL11A, RB1, RBX1, REPS1, RHEB, RHOA, RHOF, RHOG,
RHOT1, RHOT2, RIC8A, RIF1, RIMS1, RIN1, RINT1, RMND1, ROCK1, RPL5, RPLP1, RPS13, RPS6KA1, RPS6KA3, RPS6KA4, RPS6KA5, RPS6KB1, RRAS, RRAS2, RSF1, RSU1, RTN3, RUFY1, SACM1L, SAR1A,
SCAMP1, SCAMP2, SCAMP3, SCAMP4, SCARB2, SCFD1, SCFD2, SCP2, SCYL1, SDF4, SEC22B, SEC23A, SEC31A, SEC61A1, SEC61B, SEC61G, SEL1L, SELENBP1, SEPTIN10, SEPTIN11, SEPTIN14, SEPTIN2, SEPTIN7, SEPTIN8, SEPTIN9,
SFT2D2, SFT2D3, SGK3, SH2D3A, SH3BP1, SH3GL2, SH3GLB1, SH3GLB2, SHB, SHD, SIGMAR1, SKP1, SLC25A33, SLC30A9, SMAD2, SMAD4, SMC1A, SMC2, SMC3, SMC4, SNAP23, SNAP29, SNAPIN, SNF8, SNPH,
SNTB2, SNX1, SNX12, SNX13, SNX14, SNX15, SNX17, SNX2, SNX27, SNX3, SNX4, SNX5, SNX6, SNX7, SNX8, SNX9, SPC25, SPECC1L, SPTBN1, STAG1, STAM, STAMBPL1, STARD10, STARD5, STARD7,
STAT1, STAT3, STAT5A, STAT5B, STAT6, STEAP3, STK38, STK39, STOML2, STX12, STX16, STX17, STX18, STX3, STX4, STX5, STX7, STXBP2, STXBP3, SUMO2, SUN2, SWAP70, SYK, SYNE2, SYNJ2BP,
TAGLN2, TAOK1, TAOK3, TAP1, TAP2, TBC1D1, TBC1D10B, TBC1D15, TBC1D17, TBC1D4, TBC1D9B, TEC, TELO2, TFAP4, TFRC, TGFBRAP1, TJP1, TJP2, TLN1, TLN2, TM9SF1, TMED1, TMED10, TNFAIP8, TNK1,
TOM1, TP53BP2, TPD52, TPX2, TRAPPC3, TRAPPC4, TRAPPC5, TRIM24, TRIM28, TRRAP, TSC1, TSG101, TTC19, TTI1, TUBGCP2, TUBGCP3, TXLNA, TXLNG, UBC, UCHL3, UFD1, UHRF1, ULK3, UNC93B1, URGCP,
USE1, USH1C, USO1, USP37, USP47, USP8, USP9X, VAC14, VAMP3, VAMP7, VAMP8, VAPA, VAPB, VASP, VAV2, VCP, VIPAS39, VPS11, VPS16, VPS18, VPS25, VPS26A, VPS28, VPS29, VPS33A,
VPS33B, VPS35, VPS36, VPS37B, VPS39, VPS45, VPS4A, VPS4B, VPS51, VPS52, VRK1, VTA1, VTI1A, WASF2, WASH2P, WASHC2A, WASHC4, WASHC5, WASL, WDFY1, WDFY3, WLS, XPO4, XPO7, XPOT,
YIF1A, YKT6, ZFPL1, ZFYVE1, ZRANB1, ZW10, ZWILCH, ZWINT

Link: http://www.ncbi.nlm.nih.gov/gene/27250
